Organism: Rattus norvegicus
Source: Alliance of Genome Resources disease annotations
Evidence codes: IEA electronic annotation

Associated genes (1):
- Mir21 (microRNA 21): marker via orthology, IEA based on MIR21 (Hsa)

Disease: cervicitis
A cervix disease that is characterized by inflammation of the cervix.
Identifier: DOID:2568
Synonyms: cervicitides; uterine cervicitis
Parent terms: is a cervix disease
